Gene set: LS-1034
Species: Homo sapiens
Database: Harmonizome dataset GDSC Cell Line Gene Expression Profiles
Description: disease: colorectal carcinoma (Cell Line Ontology, CLO_0007396)
Set type: cell line
Association: gene-cell line associations by differential expression of gene across cell lines
Measurement: gene expression by microarray

High expression (185):
REG3A, TMC7, FPR3, GPSM2, IL20RA, APOBEC1, CEACAM7, LY6G6D, LRRC19, ADIPOR2, RAD50, ROCK2, EIF4EBP2, MANSC1, CAB39L, HSD17B4, SLC26A3, MEGF9, GUCY2C, GLYR1, TREML2, EFL1, ETNK1, RBCK1, MAP2K6,
NAT2, IFRD1, FBXL14, SPINK1, CASP5, UFL1, NECAP1, CDKN1B, CDX1, TRAF5, PTPN3, TFF2, HEPH, USH1C, AOAH, EIF3J, MEP1A, BOK, APOLD1, STK38L, KLK1, ACAA2, MRPS35, PPP1R14D, SINHCAF,
FUT4, TMEM87A, ACSL6, CYB5B, APOA2, ABCB1, EIF4G2, SLC24A1, POF1B, NR1I2, SPG11, CDH17, KRT20, HOXB9, WFS1, GGH, ASCL2, CD46, ETFA, ZCCHC14, SLC1A5, STX3, SPTBN1, ARHGAP12, PRSS1,
AVEN, IBTK, FABP1, PTBP3, CSNK1G3, ARHGAP5, DNASE1, CYP2B6, NFE2L3, RRN3, CFDP1, SLC5A1, CNGA3, DENND4C, CEACAM5, TH, MUC13, PIK3C2A, RAB6A, PRMT3, DIO3, DPEP1, FAR2, DNAJC15, CDHR5,
RANBP10, FEM1C, PAH, PCCA, CDK8, PCMTD2, NOX1, CCND2, IAPP, IGF2, CALML4, CTBP2, NEBL, ATP10B, LRP6, RNF170, SLC12A2, GK, PROX1, CMAS, SPAG1, ARID3A, DRD5, MIA2, CLCN3,
PEX5, B3GNT2, CIDEC, PPP2CA, MKKS, BMP4, GABPB2, ABHD2, LMBRD1, PLAGL2, CUL3, PDE2A, SLC67A1, CCDC91, HAS2, DHRS12, TWF1, TSEN2, NPTN, CHRNA1, TSPAN8, REN, PKP2, EPB41L4B, SRBD1,
PRPF38B, ACSL5, HCG26, GFPT1, ETF1, ESRRA, EPS8L3, HKDC1, HTATIP2, KCNQ1, CYP2B7P, CEMIP, TRIM10, HSD3B1, TMEM33, MLLT3, PRSS3P2, GPA33, SERPINA1, PLA2G12A, CASP7, AVL9, EPS8, TRIM31, RAB22A,
PIP5K1B, RNF43, GZMB, CLCA3P, CAPRIN2, LGALS4, ZNF443, GPR21, PTPRK, TRIM2

Low expression (212):
CHD3, NBPF10, SGSM2, ZNF14, HAMP, VAMP1, ZCWPW1, SLC4A7, ADARB1, GPR135, MST1, PKNOX2, SCUBE3, ZNF304, HMG20B, MGA, NENF, KCTD2, DNAAF5, P3H1, LPCAT1, LY6E, PRMT2, RGL2, SF3A1,
IQSEC2, FRZB, PAPSS1, ELAC2, TSC22D4, SGSM3, FANCC, CALCOCO1, FAM168A, RUBCN, MCOLN1, GNG11, BOLA1, TNS1, SNU13, TAF6, SF3A3, SSBP2, FBXL8, ZNF134, CBX6, RAC3, JADE1, POLR2H, PACSIN3,
DNAJC8, NUDT1, ABHD17A, CD52, AKAP10, MAPKBP1, ZNF574, SGCE, PIAS3, IGFBP3, CDT1, GRIN1, LHX1, TIAM1, KLHDC3, KRT24, NAV1, ATP10D, SPHK1, PLCG2, ARID5A, FBLN1, ASB6, KLHL7, AP2M1,
RAB8B, GPM6A, NOTCH3, DNAH7, KCNS3, NRIP3, STAT2, ZC3H3, NMB, FOXD2, POMT1, ULK4, TCP11L1, PGM1, DFFA, KLHL22, NCAPH2, CD47, HCFC1R1, GNAS, SLC25A11, SPATS2, EML1, SDCCAG8, CCDC106,
SMYD3, POFUT2, RFX5, SLC25A17, WRAP53, BLTP1, DCAF1, TBC1D9, MAP3K12, ERO1B, CCDC88A, EFHC1, RAD1, PPT1, SCAMP1, ARHGAP33, MPHOSPH9, MEIS1, ZNF175, DNAJA4, GATA2, SRM, CCHCR1, DHX8, PAPOLG,
PHTF2, TGFB1, SHOX2, MAP7D1, ABCC5, DVL2, CHFR, HIPK2, DUSP9, TSPAN4, BET1L, PEX14, STRADA, HTRA2, ALG6, HSD17B14, UCN, GNB5, CEP85, VAMP4, PPM1F, BNIP3, PDGFD, CCDC40, GGCX,
STMN3, RGS10, DCHS1, TIMM22, CNNM1, PRKAA2, PSMD2, EXOSC9, LRCH3, ADAM28, MPPE1, QKI, TNNT1, FNBP1, INTS11, THAP7, IFNAR2, SRPK2, CAMTA2, ELOA, CRMP1, NPHS2, APOE, ADAM7, MORN1,
ABCB8, GTF2H4, AHDC1, CD209, MAGI2, ERI3, PMPCA, ANP32E, TMEM11, ADARB2, HP, NNMT, CITED2, ZNF264, RPA1, TRAF2, LY86, RDH5, CLEC1B, HMGN3, RND2, SYT17, RARB, EIF4G1, NFIC,
AFP, BAD, GLO1, DTX3, POLR2J2, TXLNA, LAX1, UROD, NT5DC2, MAP3K14, MCAT, POLE2
